# DNA exonuclease activity

Organism: Homo sapiens
Source: Gene Ontology annotations
Aspect: molecular function
Evidence codes: IDA direct assay; IEA electronic annotation

Catalysis of the sequential cleavage of mononucleotides from a free 5' or 3' terminus of a DNA molecule.

Genes annotated directly (2):
- AEN (apoptosis enhancing nuclease): enables, IDA PMID:18264133
- TREX1 (three prime repair exonuclease 1): enables, IEA

Further genes annotated to more specific terms (27):
EXO5 RAD9A NME1 NME8 MRE11 APEX2 DCLRE1C TATDN1 POLG DCLRE1A FEN1 PLD3 NME7 NME5 MGME1 MEIOB DCLRE1B REXO2 APEX1 POLE PLD4 TATDN3 EXD2 POLD1 ISG20
TREX2 EXO1

Identifier: GO:0004529
Parent terms: is a exonuclease activity; is a DNA nuclease activity
Child terms with annotated genes: DNA exonuclease activity, producing 5'-phosphomonoesters (28)
